# campomelic dysplasia

Organism: Mus musculus
Source: Rat Genome Database disease ontology annotations
Evidence codes: IAGP association of genotype and phenotype; ISO sequence orthology

An osteochondrodysplasia that has material basis in heterozygous mutation in the SOX9 gene on chromosome 17q24 and that is characterized by congenital shortness and bowing of long tubular bones, especially in the lower extremities, as well as by hypoplastic scapulae, narrow iliac wings, and nonmineralized thoracic pedicles.

Genes annotated directly (1):
- Sox9 (SRY (sex determining region Y)-box 9): IAGP from MouseDO; ISO from CTD; ISO from OMIM; 1 more

Identifier: DOID:0050463
Synonyms: campomelic dwarfism; campomelic dysplasias; campomelic syndrome; campomelic syndromes; camptomelic dysplasia; CMD1
Parent terms: is a autosomal dominant disease; is a osteochondrodysplasia; is a Musculoskeletal Abnormalities
Child terms with annotated genes: Campomelic Dysplasia with Autosomal Sex Reversal (1)
